Organism: Mus musculus
Source: miEAA, GO Annotations indirect mature

microRNAs (143):
- mmu-let-7b-5p
- mmu-miR-1187
- mmu-miR-1191a
- mmu-miR-1192
- mmu-miR-1198-5p
- mmu-miR-1199-5p
- mmu-miR-122-5p
- mmu-miR-124-3p
- mmu-miR-124-5p
- mmu-miR-125b-5p
- mmu-miR-128-3p
- mmu-miR-129-1-3p
- mmu-miR-129-2-3p
- mmu-miR-129-5p
- mmu-miR-132-3p
- mmu-miR-133a-3p
- mmu-miR-136-5p
- mmu-miR-141-3p
- mmu-miR-146a-3p
- mmu-miR-146a-5p
- mmu-miR-148a-3p
- mmu-miR-149-5p
- mmu-miR-15a-5p
- mmu-miR-17-5p
- mmu-miR-181a-5p
- mmu-miR-185-5p
- mmu-miR-1896
- mmu-miR-1897-5p
- mmu-miR-1904
- mmu-miR-1930-5p
- mmu-miR-193b-3p
- mmu-miR-1948-3p
- mmu-miR-1960
- mmu-miR-1971
- mmu-miR-1981-5p
- mmu-miR-19a-3p
- mmu-miR-1a-3p
- mmu-miR-200a-3p
- mmu-miR-200b-3p
- mmu-miR-200c-3p
- mmu-miR-203-3p
- mmu-miR-204-5p
- mmu-miR-206-3p
- mmu-miR-20a-5p
- mmu-miR-212-3p
- mmu-miR-212-5p
- mmu-miR-218-5p
- mmu-miR-219a-5p
- mmu-miR-22-3p
- mmu-miR-221-3p
- mmu-miR-222-3p
- mmu-miR-223-3p
- mmu-miR-23a-3p
- mmu-miR-24-3p
- mmu-miR-27a-3p
- mmu-miR-27b-3p
- mmu-miR-296-3p
- mmu-miR-297a-5p
- mmu-miR-297b-5p
- mmu-miR-297c-5p
- mmu-miR-298-5p
- mmu-miR-29a-3p
- mmu-miR-29b-1-5p
- mmu-miR-301b-3p
- mmu-miR-302c-3p
- mmu-miR-3061-3p
- mmu-miR-3064-5p
- mmu-miR-3065-5p
- mmu-miR-3085-3p
- mmu-miR-3088-3p
- mmu-miR-30a-5p
- mmu-miR-30c-5p
- mmu-miR-30e-5p
- mmu-miR-3102-3p
- mmu-miR-3110-5p
- mmu-miR-324-3p
- mmu-miR-329-3p
- mmu-miR-338-3p
- mmu-miR-340-5p
- mmu-miR-343
- mmu-miR-344d-3p
- mmu-miR-344e-3p
- mmu-miR-3473a
- mmu-miR-3473c
- mmu-miR-34b-5p
- mmu-miR-351-5p
- mmu-miR-3572-3p
- mmu-miR-362-3p
- mmu-miR-362-5p
- mmu-miR-369-3p
- mmu-miR-374b-5p
- mmu-miR-377-3p
- mmu-miR-410-3p
- mmu-miR-425-5p
- mmu-miR-429-3p
- mmu-miR-433-3p
- mmu-miR-450b-5p
- mmu-miR-466a-5p
- mmu-miR-466d-5p
- mmu-miR-466e-5p
- mmu-miR-466f-3p
- mmu-miR-466g
- mmu-miR-466h-3p
- mmu-miR-466i-3p
- mmu-miR-466i-5p
- mmu-miR-466k
- mmu-miR-466l-3p
- mmu-miR-466l-5p
- mmu-miR-466m-3p
- mmu-miR-466o-3p
- mmu-miR-466p-5p
- mmu-miR-466q
- mmu-miR-467f
- mmu-miR-494-3p
- mmu-miR-495-3p
- mmu-miR-5101
- mmu-miR-511-3p
- mmu-miR-5125
- mmu-miR-539-5p
- mmu-miR-544-3p
- mmu-miR-574-5p
- mmu-miR-669b-5p
- mmu-miR-669c-3p
- mmu-miR-675-3p
- mmu-miR-690
- mmu-miR-6902-3p
- mmu-miR-694
- mmu-miR-7008-3p
- mmu-miR-7026-3p
- mmu-miR-703
- mmu-miR-705
- mmu-miR-706
- mmu-miR-712-5p
- mmu-miR-714
- mmu-miR-741-3p
- mmu-miR-758-3p
- mmu-miR-760-3p
- mmu-miR-7b-5p
- mmu-miR-875-3p
- mmu-miR-882
- mmu-miR-9-5p
- mmu-miR-92a-3p
- mmu-miR-96-3p

microRNA set: multicellular organism development (GO:0007275)
